# Encephalomalacia

Organism: Homo sapiens
Source: Harmonizome dataset DisGeNET Gene-Disease Associations
Set type: disease
Association: gene-disease associations curated from genetic association studies
Measurement: genetic association by data aggregation from genome-wide association and other genetic association studies

Genes (8):
ANGPTL6, MTHFR, ENG, DNMT3A, SUOX, COL3A1, CEBPZ, TGFBR3

Link: https://www.disgenet.org/browser/0/1/0/C0014068
